# positive regulation of monoatomic ion transmembrane transport

Organism: Macaca mulatta
Source: Gene Ontology annotations
Aspect: biological process
Evidence codes: IEA electronic annotation

Any process that activates or increases the frequency, rate or extent of the directed movement of ions from one side of a membrane to the other.

Genes annotated directly (2):
- ANO6 (anoctamin 6): involved in, IEA
- P2RX7 (purinergic receptor P2X 7): involved in, IEA

Further genes annotated to more specific terms (49):
FXYD4, THY1, CEMIP, CAPN3, P2RX4, HEPH, ATP1B3, WNK3, FLNA, LACRT, F2, FXYD7, KCNE5, ATP1B2, F2RL3, AMIGO1, MS4A1, CASQ1, FXYD3, CD19, APLNR, WNK4, F2R, A0A5F7ZEM1, NPSR1,
PLCG1, KCNH2, SRI, SNCA, TRPC1, FXYD5, ATP1B1, CXCL11, FXYD1, WNK2, CX3CL1, GPER1, TRPC3, FXYD6, KCNQ1, GRM6, AKAP6, DRD1, WNK1, NPPA, FHL1, KCNIP2, CXCL10, PDPK1

Identifier: GO:0034767
Synonyms: positive regulation of ion membrane transport; positive regulation of transmembrane ion transport; up regulation of transmembrane ion transport; up-regulation of transmembrane ion transport; upregulation of transmembrane ion transport
Parent terms: is a positive regulation of transmembrane transport; is a regulation of monoatomic ion transmembrane transport; is a positive regulation of monoatomic ion transport
Regulates: positively regulates monoatomic ion transmembrane transport
Child terms with annotated genes: positive regulation of cation transmembrane transport (50)
